Organism: Schizosaccharomyces pombe
Source: PomBase single-locus phenotype annotations

Genes whose perturbation gives this phenotype (3):
- grx4 (CIA machinery monothiol glutaredoxin Grx4): grx4delta (deletion, microscopy) PMID:19502236
- php4 (CCAAT-binding factor complex repressor Php4): php4-NESmutant (amino_acid_mutation, Not assayed or wild type, microscopy) PMID:19502236
- ump1 (proteasome maturation factor Ump1): ump1-ts (partial_amino_acid_deletion, Not assayed or wild type, microscopy) PMID:39473973

Further genes annotated to more specific terms (2):
alp7, alp14

Phenotype: decreased protein localization to cytoplasm, with protein mislocalized to nucleus
A cell phenotype observed in the vegetative growth phase of the life cycle in which the localization of a protein to the cytoplasm is decreased, and some of the protein is present in the nucleus instead.
Identifier: FYPO:0006100
Synonyms: decreased protein localisation to cytoplasm, with protein mislocalised to nucleus; decreased protein localization in cytoplasm, with protein mislocalized to nucleus; decreased protein localization to cytoplasm, with protein mislocalized to nucleus, during vegetative growth; reduced protein localization to cytoplasm, with protein mislocalized to nucleus
Parent terms: is a protein mislocalized to nucleus during vegetative growth; is a decreased protein localization to cytoplasm
Child terms with annotated genes: decreased protein localization to cytoplasm, with protein mislocalized to nucleus, during mitotic interphase (2)
